# protein/peptide distribution: delayed

Organism: Saccharomyces cerevisiae S288C
Source: Saccharomyces Genome Database phenotype annotations

The location(s) where the specified protein is found within the cell.

Genes whose perturbation gives this phenotype (2):
- ZDS1 (Zds1p): null, classical genetics, Cdc14p nucleolar release is delayed relative to anaphase onset PMID:18762578
- SLK19 (Slk19p): null, classical genetics, delay in nucleolar localization of Mob1, Mob1Δ78 but not Mob1Δ132 PMID:33481703
